primary ciliary dyskinesia 15
Rattus norvegicus, Alliance of Genome Resources disease annotations

A primary ciliary dyskinesia that is characterized by autosomal recessive inheritance with inner dynein arm defect, axonemal disorganization, recurrent respiratory infections and has material basis in homozygous or compound heterozygous mutation in the CCDC40 gene on chromosome 17q25.

Identifier: DOID:0110623
Synonyms: CCDC40-related condition; CCDC40-RELATED DISORDERS; CILD15; primary ciliary dyskinesia 15, with or without situs inversus
Parent terms: is a primary ciliary dyskinesia
Evidence codes: IEA electronic annotation

Associated genes (1):
- Ccdc40 (coiled-coil domain 40 molecular ruler complex subunit): implicated via orthology, IEA based on CCDC40 (Hsa)
